GO term: heart looping
Species: Gallus gallus
Database: Gene Ontology annotations
Description: The tube morphogenesis process in which the primitive heart tube loops asymmetrically. This looping brings the primitive heart chambers into alignment preceding their future integration. Heart looping begins with dextral-looping and ends when the main regional divisions of the mature heart and primordium of the great arterial trunks become established preceding septation.
Identifier: GO:0001947
Synonyms: cardiac looping
Parent terms: is a embryonic heart tube morphogenesis; part of determination of heart left/right asymmetry
Aspect: biological process
Evidence codes: IBA biological aspect of ancestor; IEA electronic annotation; IMP mutant phenotype

Genes annotated directly (5):
- ALDH1A2 (aldehyde dehydrogenase 1 family member A2): involved in, IMP PMID:10500184
- CER1 (cerberus 1, DAN family BMP antagonist): involved in, IMP PMID:17507406
- PITX2 (paired like homeodomain 2): involved in, IMP PMID:10500184
- CCDC40 (coiled-coil domain containing 40): involved in, IBA; IEA
- TBX20 (T-box 20): involved in, IBA

Genes annotated directly: involved in, IEA (14):
ASB2, CCDC103, CCDC39, DLL1, DNAAF1, DVL1, GATA4, IHH, NOTCH1, NOTCH2, NPHP3, SMO, VANGL2, ZIC3
